Organism: Homo sapiens
Source: miEAA, GO Annotations indirect mature

microRNAs (51):
hsa-miR-5698, hsa-miR-4691-5p, hsa-miR-5090, hsa-miR-663a, hsa-miR-6887-5p, hsa-miR-6870-5p, hsa-miR-206, hsa-miR-3074-5p, hsa-miR-525-3p, hsa-miR-524-3p, hsa-miR-744-5p, hsa-miR-3124-3p, hsa-miR-6775-5p, hsa-miR-6895-5p, hsa-miR-1908-5p, hsa-miR-6749-3p, hsa-miR-3960, hsa-miR-765, hsa-miR-328-5p, hsa-miR-18a-3p, hsa-miR-3918, hsa-miR-4467, hsa-miR-6795-5p, hsa-miR-4508, hsa-miR-6792-3p,
hsa-miR-6825-5p, hsa-miR-6829-5p, hsa-miR-6742-3p, hsa-miR-6787-5p, hsa-miR-3194-5p, hsa-miR-1236-3p, hsa-miR-7109-5p, hsa-miR-377-3p, hsa-miR-7106-5p, hsa-miR-6727-5p, hsa-miR-7152-5p, hsa-miR-378a-3p, hsa-miR-6894-3p, hsa-miR-637, hsa-miR-939-3p, hsa-miR-1343-3p, hsa-miR-4723-5p, hsa-miR-132-3p, hsa-miR-3127-5p, hsa-miR-7111-5p, hsa-miR-6885-5p, hsa-miR-6890-3p, hsa-miR-197-3p, hsa-miR-8072, hsa-miR-5193,
hsa-miR-6783-3p

microRNA set: peripheral nervous system myelin maintenance (GO:0032287)
